Organism: Homo sapiens
Source: Harmonizome dataset GDSC Cell Line Gene Expression Profiles
Set type: cell line
Association: gene-cell line associations by differential expression of gene across cell lines
Measurement: gene expression by microarray

High expression (261):
CCDC81, ARPP21, H3C7, PPP2R5C, TTF1, VPREB1, PRL, HMHB1, DAD1, ATRNL1, H1-3, MYH13, PRKCE, HIVEP2, CD72, LOC202181, BCR, CTNNBL1, RALBP1, PLGLA, DCLRE1C, HNRNPUL2, ZNF107, BRCA2, TRAC,
ELF1, KLRK1, CDK9, TNRC6B, PDE6G, SIPA1, FAIM, H3C3, LILRB2, CDK6, PTPRR, LILRA2, VPS13B, MBNL1, HLX, ANKRD11, FRMD4B, SRPK3, DCK, NFATC3, DICER1, BARD1, TRIM38, PBX3, BRPF1,
LALBA, WAPL, SH2D3C, DIP, EIPR1, CCDC69, GNAZ, NR3C1, ZNF184, GABPB2, H4C5, FOXP1, NCOA2, MGMT, H3C2, IL7R, POU2F1, DARS1, MEF2C, SUN2, TMPO, MBNL3, CD96, ABHD4, QRSL1,
CSPP1, ADARB1, P2RX1, FUS, LMNB1, DPEP2, H2AC14, BAHCC1, PTPRCAP, FLT3, AFF1, MICAL1, JARID2, CHCHD7, MTMR3, ZHX2, WASHC4, PROM1, XRCC2, PHACTR1, IGLL1, BCL11A, REST, H4C3, PRKD2,
RNASEL, BCAS4, LAT2, H2AC4, GABPB1-IT1, ZNF551, NRXN2, MSL2, ERCC5, KMT2A, PFKL, DOK3, TRA, ZAP70, IKZF1, SPN, DENND3, PTPN6, RAG1, HSPB7, HELZ, PRKX, NUMA1, CHRNA10, CYFIP1,
PTGER4, CARHSP1, PHLPP1, GH1, H3C11, IRAG2, AGRP, CASP2, CDT1, TOP2B, RBM5, OR10H2, CIITA, GRK2, H1-2, ZBTB44, SUPT3H, H1-5, CCDC15, ZNF430, PRSS12, LEF1, F13A1, ING3, CCND3,
CNPY3, TFAM, LTK, PLAG1, CD19, PTPRC, EVI2B, MCM7, FLI1, FBXO11, PPP4R3A, LILRB4, TCF12, CPSF1, CLEC11A, DNAJC4, GOLGA1, VPREB3, EPC1, RGS19, ANKRD27, REPS1, GIPR, BPTF, DGKD,
DNMT3A, MSH6, GPATCH8, RAD54L, GBE1, LRCH4, YTHDF3, RBM15, ICAM2, H4C1, SOX4, APBB1IP, BAZ1B, MKI67, MXD3, PARP16, ARHGEF18, MAPKBP1, PLCB2, ZNF224, RNASEH2B, SSBP2, NLRP3, HOXA6, TCF3,
YLPM1, ERG, FGF9, ZCWPW1, UBA7, CTTNBP2NL, ZNF426, WWP2, MBTD1, BCL2, FCMR, TRAF3IP2, DGKE, AHDC1, TNFSF4, MEIS1, ADA, PIK3R1, PUM2, CAMK2D, CLMN, ZNF273, ALMS1, E2F8, NCAPD2,
H2AC13, GAB1, ANGPTL3, RAG2, HTR7P1, INPP5D, FBXW4P1, ZFHX3, TPP2, KCNA4, UBE3A, LILRB1, EVI2A, ARHGAP45, CHD9, ILKAP, YEATS4, ZKSCAN3, KANK3, SPOP, NBN, PRDX1, RFC2, ARID5A, DNTT,
NRAP, WT1-AS, PPP1CA, CD180, USP4, DPT, GMFG, CTCF, GP9, MYB, ADCK2

Low expression (206):
AP1S1 SMPD1 PGAP1 NDUFS8 URGCP GALE SNX13 CYCS MTAP ZNF112 CTSK PPP1R26 SEC61A1 TAX1BP1 USP32 EPN2 DRAP1 RASAL2 HMOX1 KDELR2 LRRC49 PIK3R2 PHLDA2 KIAA0513 RYK
PENK MAN1A2 PIP4K2C GEM UGGT2 NEU1 MARCKS TMEM38B PDXK NOMO2 SPR DUSP5 SYNC XPO7 NDFIP1 TLN2 ISCU ATP7B LSM1 IQCK GOLGA8A AIMP2 ADAM15 MRPS17 EPOR
OAT ADAM9 TRIM37 CCND2 AGK LARGE1 RPS6KC1 EXT1 SLC39A14 SLC19A2 PAWR TJP1 PTPRM CHCHD2 PI4K2A GOLGA8B TLCD3A LZTS3 ENTPD5 ACP2 E2F4 TRAPPC3 MNAT1 GNPDA1 APP
CCT6A HCRTR2 CBS SIGLEC15 AHR DOK5 ASRGL1 COL18A1 SLC22A5 TOR1B LRRC31 TEAD3 BLVRA TBX5 CPD SEC61G MOBP EXD2 PVR LRRC59 NPL HUS1 VOPP1 LMNA TRIB2
FGL1 COL1A2 ELF3 LRFN3 TSPAN2 ABTB2 LUZP2 ITGA6 SLC39A7 NACA2 BAG3 MYO1C PTGES2 LAMTOR2 NFS1 RALA PLSCR4 HEATR3 PADI4 ASNS ATP6V1A CNN2 USP6 DOLK SH3BP5
IL11 CDC42EP4 H2AC25 NPDC1 IGFBP6 SDC3 YKT6 MAPK8IP1 SIGLEC6 RAC1 RAB1A B9D1 IL6R RAB3IL1 PRPSAP1 NUDT9 DSTN CHST5 ITPR3 BHLHE40 NTRK3 TBC1D12 FKBP14 SHB FAT4
PPP2CB DEXI ZNF365 AGPAT3 VPS45 BMPR1A ABCA11P DPY19L1 YIF1A IGF1 DZIP1 PDIA5 PITX2 CELSR1 PON2 TNIK NEDD4L NABP1 BCAT2 DHX57 EFNA1 TAF1 BFSP1 ZNF239 EIF2B2
MUC3B TP53I3 DDX56 NETO2 ATP5PD PTPRZ1 SPRED2 HES1 PHLDA1 PSMD2 PPP1R13B ETF1 PIAS3 SSH1 FASTKD4 SYNPO2L CDC42EP1 WFS1 PCGF2 CPVL CAMSAP2 NUS1P3 RRBP1 VIPR2 RFX3
CSTB OR7E47P FGF18 EPHX1 ADGRF5 ENPP4

Gene set: RS4-11
Human B cell precursor leukemia cell line; established from the bone marrow of a 32-year-old woman with acute lymphoblastic leukemia (ALL L2) in first relapse. (BRENDA Tissue and Enzyme Source Ontology, BTO_0004505)
